ces-2 (Transcription factor ces-2) (part 2 of 4)
Caenorhabditis elegans, TF2DNA, genes with a predicted binding site upstream

Predicted targets, continued:
eea-1 soc-2 F28C10.1 T04A6.2 fbxb-115 iars-1 npp-25 oac-28 T04F8.8 spe-21 T25D3.4 wrt-1 smz-2 aakb-1 gip-1 srg-36 sek-6 C09F5.3 Y54E10A.13 gpr-158 Y104H12D.2 C05B5.2 Y57G7A.5 C26B9.7 Y71F9AL.6
gtnt-44 cfz-2 tofu-1 C55A1.11 dct-18 coh-1 F11A6.15 ZK563.2 col-40 ddx-17 Y58A7A.3 Y37E11AL.12 C34F6.1 Y54E10A.11 cerk-1 srw-56 Y66D12A.10 vab-10 let-70 fbxb-80 abu-11 C25F9.11 C07E3.9 pgp-10 pfd-3
F58G1.7 ZK328.6 smc-6 M01G12.6 srz-48 hlh-2 T13F2.2 ksr-2 fip-4 T24A6.2 uev-2 F48C1.6 metl-18 R11D1.13 zmp-3 tag-250 F42H11.1 sphk-1 ccch-5 glr-6 lbp-6 Y19D10A.17 rpn-10 madf-5 B0228.7
ZK265.7 gtf-2A2 pst-2 fbxa-73 uaf-2 srx-73 R07E5.11 C06G3.3 F13D2.1 nphp-2 B0511.17 dhs-24 sri-7 cutl-5 best-26 srx-96 lis-1 pdi-6 melo-1 col-36 fbxa-51 fbxa-10 ccch-3 srt-63 B0024.18
fbxa-183 nhr-43 suex-2 C27D8.1 cca-1 F18C5.5 ttr-45 B0244.11 K12H6.4 pigt-1 srh-272 C14A6.8 dmsr-7 F59E12.8 trpa-1 H20J04.1 Y17G9A.3 F26A3.5 aagr-4 F21C10.13 crh-1 ZC513.1 crn-1 lbp-7 ftn-1
F26F2.11 M02F4.2 ceh-2 zhit-2 H14N18.2 cutl-18 clec-137 F52C6.3 irld-40 Y22D7AL.16 tba-9 acox-1.2 C30F12.5 R186.3 C16D6.1 mboa-4 nhr-2 C56A3.5 Y57A10A.24 F31B9.2 cTel55X.1 snap-1 cex-1 ZK285.2 Y39A3CR.5
srd-48 unc-130 srlf-33 T24E12.6 mut-15 acl-12 twk-18 Y116F11B.14 ZK1307.9 srx-62 ced-8 vps-16 dyci-1 abf-4 C09D4.4 dpy-31 apd-3 kin-33 srz-16 F54D5.3 elf-1 srb-6 K03B4.2 Y50E8A.11 T13F3.6
eif-2D F38B7.2 nck-1 D1007.9 fut-6 rexd-1 srh-82 C10C5.3 ZK484.7 Y105C5A.26 T25B2.2 srz-83 T16G1.4 Y75B12A.2 odr-10 F56F11.2 ZK355.3 ser-4 F23B2.10 ZC204.13 F18E9.8 smex-1 dhs-1 T13A10.1 oac-50
F15G9.2 srt-49 nep-17 Y39B6A.1 pigl-1 T10C6.2 Y18D10A.22 fbxa-176 ZK792.4 cutl-12 F48G7.12 C08E8.1 F52C6.12 fos-1 cah-1 hsb-1 ztf-1 srsx-7 srab-12 F38A5.6 pals-13 srh-180 epg-5 btb-19 C34F6.12
F58F12.2 bltp-3B Y41E3.19 twk-34 Y71H2AR.2 B0001.2 F46B6.13 twk-45 cld-1 T16G1.18 sft-4 srsx-33 dot-1.5 rdy-2 F09A5.3 F33D4.4 F07E5.8 slc-28.2 pct-1 amx-1 ifta-2 ZC262.5 frpr-7 srh-177 T24E12.10
C24H10.2 fbxa-220 srh-264 ins-2 ddi-1 F02H6.4 C35D6.3 ZC455.1 Y110A7A.9 F49C5.5 Y43F11A.1 dpy-20 srt-24 enu-3.4 tni-3 cks-1 F56A11.6 Y39A1A.18 skp-1 nlp-5 str-40 nspd-9 F45E12.5 cash-1 T26E4.4
C25A1.16 tli-1 T28D9.12 emb-4 Y45F10A.7 srw-98 F47E1.2 aco-1 trpl-4 hil-3 ZK1248.19 pptr-2 nrde-3 ppcd-1 hcp-3 nssp-5 Y51H7BR.8 tom-1 W03F9.9 lmd-4 ebp-1 crn-3 nlp-9 Y38C1BA.1 cyp-34A7
sptl-1 col-80 T24D5.1 Y39B6A.25 F01F1.3 pqn-51 C38C3.8 gly-2 str-28 htp-3 Y37H2A.11 C08G9.2 srz-11 F36H1.12 Y38H6C.8 cof-2 C15C8.5 F54B8.1 sulp-6 C09G1.3 F58A4.1 arg-1 glb-4 F26E4.2 mboa-6
R09F10.8 F58E2.2 lpr-7 attf-4 sqv-8 srd-15 K08D10.9 rps-13 nhr-32 srh-10 clhm-1 ric-7 K03D3.14 R12E2.14 cyp-37A1 disl-2 nssp-2 ccdc-12 F49F1.10 F59B1.2 F56D5.5 Y45G12C.11 kin-21 srh-276 F43D2.3
F58B3.6 srab-21 T14B4.1 F35B12.9 srx-9 fbxa-56 Y39B6A.18 C51E3.10 sri-9 K09E9.4 ins-12 itsn-1 F53F4.15 Y40B10A.4 ZK930.2 sre-6 aap-1 F41D3.7 cgef-1 dhp-1 dpy-11 Y113G7B.12 Y49E10.29 fbxc-14 clec-44
F13A2.1 ZC250.2 sedl-1 str-93 VY10G11R.1 acdh-4 phf-30 puf-5 T28B11.1 C53A3.1 AH9.1 C08F11.2 F34H10.5 rars-2 cnc-1 Y37A1B.7 Y9C2UA.2 K08D8.3 F57C12.6 vps-36 F54D12.1 W04A8.4 dnj-24 mec-14 T22F3.8
lin-38 tmem-189 F40H6.2 sdz-16 21ur-13999 seb-3 W01B6.3 acin-1 dct-16 otpl-4 snx-17 cal-6 glb-33 srx-36 svh-1 gly-8 nhr-105 Y53F4B.43 idpb-5 mob-2 str-229 B0361.3 Y22D7AL.3 K12G11.6 R09E10.2
F58H10.1 galt-1 rps-3A ckb-3 D2045.7 K04G2.9 C25H3.17 nucb-1 gpa-15 F09G2.2 F53E10.3 F08B6.1 srw-141 fipr-23 hap-1 C30E1.2 rpom-1 btb-16 exp-2 Y47H9C.15 R05G6.5 hda-3 F28B4.1 sqst-4 mrpl-35
srx-134 F40E3.7 msp-59 H03E18.2 dsl-2 C28H8.5 nep-7 clec-181 josd-1 C33D9.10 K02E11.9 ttr-10 fsn-1 srt-5 srd-50 Y37H2A.13 enol-1 M01F1.4 C17E4.19 dod-24 Y75B7AR.1 nrde-4 zipt-13 R10E8.2 twk-1
prx-11 spe-48 ZC504.1 eef-1B.1 ttc-37 T10C6.16 F01D5.5 inf-1 moag-4 F59A3.13 tbb-6 C33H5.13 H01G02.3 ipla-1 nemt-1 R01B10.2 fbxa-179 ippk-1 K09H11.6 vit-4 mel-11 tag-280 F20B6.5 F45C12.9 F13A7.7
B0564.9 Y69F12A.1 F49B2.3 Y40H7A.3 C31C9.6 F46F2.5 F43G6.17 mfsd-8.3 C47F8.7 lelo-3 B0302.4 bbs-2 Y37F4.1 eri-7 F39F10.4 srd-54 C27C7.5 magi-1 Y57E12B.4 F48G7.7 smu-2 gcsh-2 C43E11.12 thum-3 sqv-3
ciao-1 fnta-1 grl-16 nhr-83 nyn-2 mrpl-48 F08A7.1 nhr-130 F38A5.8 C35E7.3 F54E2.4 R144.19 spo-11 grp-1 snx-27 ptr-13 C18D11.3 snu-66 mam-4 C31H2.14 nbs-1 ets-4 M04F3.4 T22G5.1 rpl-35A
T16G12.9 C26C6.6 srh-192 set-8 lpd-9 C16C4.1 F48E3.2 C17B7.4 C46F11.6 ent-3 F44E2.10 srt-38 R13D11.11 ccch-2 mfsd-8.1 tmem-135 F53B1.3 C29E4.12 ZK1320.5 srr-7 F33H12.7 deg-1 dpy-27 kbp-3 mel-46
F53C3.5 C36B1.9 acc-1 eaf-1 nhr-153 mam-3 ptr-8 F32E10.9 T23G4.2 C48B4.11 W07G4.2 C01B9.1 F54C9.14 ZK6.6 mbk-1 such-1 plk-3 Y77E11A.16 lron-8 T11G6.5 F58B4.5 nspa-7 vps-18 aat-2 H12I19.8
pho-8 pfut-1 mtg-1 swsn-4 F38H12.5 F26H9.5 M106.7 C04F5.8 srbc-66 col-54 F45E10.2 Y38F2AL.12 rpb-2 srh-112 hpo-36 inx-1 srv-4 K09E2.2 sma-1 gcy-33 pole-2 C44B7.11 Y82E9BL.5 W04C9.2 dnc-2
ZK228.10 rnp-4 T22B7.8 dpy-14 him-3 rpl-26 nhr-7 F36D3.5 mpk-2 mdt-4 arx-5 ghi-1 sec-61.B M01G4.1 W03D8.3 fbxb-104 C39E9.7 fbxb-74 Y41D4B.11 atgp-1 Y66C5A.2 famp-1 fbxa-78 fbxa-214 F41G3.5
ZC404.16 C08F1.11 F20C5.5 sgn-1 B0464.6 rps-21 srt-39 F02D8.1 rpa-3 Y45F10D.6 W09C3.8 pitr-1 ugt-7 F38A1.13 mog-7 F40F9.10 nhr-139 nuo-1 pfkb-1.2 Y57G7A.11 srx-130 K11H12.4 Y6G8.6 Y55F3BR.1 bcmo-2
sid-5 T10B10.9 F39H12.1 lsm-8 F20B6.4 hsp-6 mrpl-11 gtbp-1 abf-3 pno-1 F26D11.12 fbxa-23 lid-1 lgc-42 tpst-2 R10D12.1 srlf-31 F39B2.3 npp-6 R01H2.2 T15B7.15 lelo-1 C14C6.12 lin-17 F43G6.4
Y97E10AR.8 lin-3 R106.1 dhs-30 best-16 mam-5 clec-244 C01G10.18 ZK666.11 ccb-2 C49A1.1 str-73 pals-4 nsph-1.1 Y69A2AR.27 T01G5.6 F32D1.3 F49C12.3 flp-28 ZK228.3 srz-29 W06A11.4 algn-1 W04H10.2 ugt-59
srg-16 tftc-5 srlf-16 mif-4 nspa-2 H08J19.1 col-176 F30A10.15 srlf-29 klf-2 cdh-1 swsn-1 F38B2.2 W04C9.4 F35C5.3 egg-6 F49D11.7 unc-37 mrps-18.C clec-4 pmp-2 R06C7.2 lron-7 rhgf-3 F37D6.4
ugt-16 bpnt-1 F47B3.5 F28A10.9 str-119 golg-4 srt-29 F11A5.16 lex-1 C40H5.2 Y51H7C.8 grd-15 mix-1 ubc-7 W02F12.2 ndub-7 C26B2.2 Y68A4A.10 txt-7 R09H10.2 trx-2 npp-20 srw-120 lon-2 hrde-2
ugt-51 C38C6.3 C50F4.8 Y69E1A.3 tsen-54 mam-1 H03G16.1 mboa-5 Y48G1C.7 C52D10.1 msrp-2 nhr-31 degl-1 F58D5.5 cyp-14A5 F53A9.8 gln-2 T02G5.7 par-1 tag-10 Y81G3A.4 gst-13 srw-133 F41E7.6 C14B1.7
str-175 C26B9.5 grl-13 F59H6.14 T04A8.13 C37A5.5 C01G12.3 F55A4.7 srg-31 fbxa-140 K07B1.7 sfxn-1.1 T22C1.1 ZK507.1 rhr-2 D1086.18 srp-6 B0205.8 sri-18 tbc-13 ZK1320.13 clec-198 ZK418.11 Y57G11B.5 F10C2.7
F44G4.7 far-2 dock-11 F49C12.7 Y37E11B.9 rabs-5 B0294.1 C25H3.16 best-1 E01G4.6 drh-3 srw-101 cct-7 nhr-57 K09D9.1 dlc-6 C07G3.10 T24B8.7 sup-17 xol-1 emb-5 msp-142 spp-18 unc-25 ZK813.5
pid-3 C03F11.2 F59A7.8 lips-10 B0280.17 fln-2 epic-1 plag-15 C13F10.5 F48E8.4 hpo-12 glb-6 Y82E9BL.6 srg-42 irld-59 F22D6.15 Y17G7B.8 Y45G5AM.9 haps-1 grsp-3 gbf-1 pmlr-1 F56F11.1 F21D5.5 cccp-1
C26D10.3 rbm-5 Y57A10C.8 B0024.15 W02D9.8 C54E4.4 F22E5.21 his-65 K02E2.6 dbl-1 sre-2 K10G4.15 C06C3.7 C35D10.10 srsx-38 nhr-229 cwp-4 Y47H10A.3 folt-3 srh-5 srd-29 T21H8.5 zhit-3 col-154 hlh-3
gras-1 F59B2.12 C06H5.11 Y82E9BL.1 ZK930.7 ZK355.8 ears-1 cest-15 K08B12.1 T15D6.9 C10E2.2 acr-25 F10B5.2 ubr-1 srh-133 F33C8.4 C17C3.24 gcna-1 shc-1 C18C4.5 B0024.3 clec-138 C05E4.15 srbc-82 rpl-11.1
luc-7L apc-17 F47B8.5 T23C6.4 sre-43 C03A3.1 W03G1.2 Y55D5A.4 Y73F8A.14 C14E2.3 T13F3.9 fbxb-39 C10E2.5 tres-1 T04F3.1 R07C12.2 sri-25 F57F5.3 Y87G2A.13 T12A2.3 srv-31 C50E10.1 str-172 sre-53 ksr-1
T05B4.8 nrsn-1 str-103 T20B12.5 C30E1.7 rab-33 C54G4.7 D1025.1 C40A11.3 noca-2 rpl-10a T26H8.5 ttr-2 octr-1 fkb-1 ceh-45 Y54E5A.8 srz-15 old-1 C34F6.11 K02B9.3 F37B4.10 Y73B6BL.37 E03H4.8 srt-13
Y75B7B.1 srv-13 rbm-39 K10H10.12 vhp-1 sek-5 srw-6 F54B11.5 pqn-57 gst-22 K07C5.3 rde-11 B0212.3 sru-42 R10D12.8 pqn-88 C14C10.2 T28C12.5 C14C6.7 F19G12.9 C50E3.12 W03C9.8 Y41E3.22 vamp-8 C52B9.10
Y39A1A.21 T25B9.11 pamn-1 ttr-3 sec-23 rpl-28 W09C2.7 Y37D8A.3 K08D9.4 str-52 T10H9.8 bath-42 nhr-186 ZK809.9 pqn-11 srbc-22 F23H11.5 Y48G1BR.1 K10D6.4 T19D7.5 dpy-26 csc-1 bra-2 F20G4.2 linc-121
rsp-7 ddx-46 ZK507.3 nhr-171 sams-1 jmjd-5 cln-3.2 srh-23 swsn-6 F59A2.5 dyf-2 lin-65 rba-1 yop-1 cdr-1 gpx-2 C18A11.4 C08E8.11 rod-1 T08D10.5 C30B5.2 nep-13 ntl-11 Y20F4.4 C15B12.4
his-15 agns-1 cul-2 T21C12.4 pgam-5 R04B3.1 Y40C5A.4 nlp-39 ttr-19 lpr-2 dpy-4 mltn-11 K01G12.3 F26D2.15 cepr-104.2 C03E10.3 C40A11.2 W09C3.2 C04F12.8 cps-6 nssp-60 osm-5 T05E12.9 sru-8 cal-1
C26E6.12 srh-173 sta-1 gem-4 srg-44 zipt-9 F34D10.4 C33D3.4 tdpt-1 aptf-3 K10G6.5 C09B8.8 Y34B4A.2 mdt-26 nhr-113 F23C8.7 srbc-30 B0410.1 C06A5.12 ceh-48 grdn-1 ZK84.4 chdh-1 srw-121 epg-6
T27A10.5 ZC443.1 cdk-1 F43E2.9 M03B6.5 cyn-10 K05C4.4 R05F9.9 F28H1.1 Y51B9A.6 cus-2 Y44E3A.1 best-12 F56A8.5 ugt-18 fbxa-85 ftr-1 T28F3.9 srj-40 C26F1.3 C53H9.3 ift-43 wrb-1 sru-20 tomm-40
C04G6.2 cpg-7 K03H9.1 F26G1.11 ZK1225.2 chmp-7 nhr-28 nhr-37 stg-1 rpn-3 ceh-12 cyn-17 Y111B2A.21 elo-9 F52D10.6 rpl-32 nhr-193 F35H10.10 ZK813.4 nhr-135 col-113 Y9C9A.17 cgt-1 fbxc-3 K08E7.8
21ur-14945 spl-3 smex-2 clc-17 W03C9.2 C05C12.5 C54F6.5 D2023.3 AC8.3 F46A9.2 unc-119 R07B7.2 R08E3.2 C14A6.7 ndub-2 mage-1 mvk-1 ttr-35 str-206 btb-13 K12B6.8 Y66D12A.8 Y19D10A.4 srx-108 ugt-10
B0019.2 unc-52 nhr-227 F28H7.8 F09G2.1 C55A6.4 F31E8.4 C14B1.3 F20C5.7 nssp-36 kel-1 str-196 Y57G11C.48 Y97E10AR.6 acr-7 col-158 zyg-9 cri-2 B0507.2 ZC376.8 C49C3.8 cest-16 casc-3 hrpk-2 T02H6.10
srw-117 sre-7 mog-2 unc-13 acsd-1 srx-86 pde-3 rmh-2 F47H4.2 T14G12.6 lig-4 C50D2.7 hmit-1.1 K04C1.3 scl-2 sas-1 Y105C5A.12 let-611 Y55F3C.9 W06D11.5 ima-1 F35H8.12 Y62F5A.9 abf-2 C54G4.9
cku-80 srxa-18 ZC196.9 R166.2 Y53H1B.2 sydn-1 W09H1.1 K09F6.3 R04E5.7 ndub-8 C29E4.15 efl-3 erd-2.2 Y54E10A.10 F40G9.17 E02H9.1 B0207.7 abt-2 Y59A8B.12 B0546.5 nhr-232 fbxb-53 pdp-1 atg-13 F35C5.4
nssp-16 oac-13 F36H1.11 ythc-2 C09G9.8 T24C12.4 oac-32 che-7 F09C6.14 C01G10.15 Y46G5A.34 M01E5.1 erp-44.1 lgc-44 Y19D10B.4 C45G9.11 F56D5.2 R05D3.12 Y44A6D.1 B0511.11 str-8 pqn-21 nspb-12 dot-1.3 D2023.4
cpr-3 W09C3.4 F18E9.1 F32B4.8 rimb-1 vap-1 Y52E8A.1 F49C5.10 C24H11.2 abcf-1 str-13 endu-1 srh-295 timp-1 C36B1.11 nhl-2 flp-20 ZK228.13 srt-12 Y51A2B.2 T04D3.5 rps-17 F58H1.7 egas-4 F36H12.14
T04A6.3 abu-15 F27B3.6 popl-4 srt-34 ZK632.10 srd-73 pgp-13 C50H11.17 F27D4.4 pals-19 cox-11 srh-301 asp-12 pnp-1 exos-4.1 T16H12.2 sru-2 cec-6 M02D8.2 W04G5.8 C04G2.10 aexr-1 spcs-2 cchl-1
srx-43 T06E4.7 Y116A8C.19 gmap-2 M03E7.2 F59A3.8 inft-2 F35F11.2 Y45G12C.10 K02E2.7 nhr-109 F43G9.4 C38C6.5 ptp-3 C47A10.12 T25B2.3 kvs-2 sra-22 C04E7.4 srlf-27 F56D5.9 C31H5.1 gei-4 srv-12 obr-4
F13B9.2 F46A8.7 srp-2 CE7X_3.2 ubc-8 F38E1.10 mrp-3 srh-154 F49E11.2 mbr-1 folt-1 aqp-11 mdt-17 cku-70 F16H6.5 tep-1 ZK1053.4 C18E9.5 str-188 R12C12.4 abu-13 F20D6.11 C54F6.15 T21B10.3 Y32G9A.2
ZK897.10 Y50E8A.1 lys-6 tni-4 R05D11.9 srsx-9 M04C3.5 idhg-2 dhrs-4 T25G12.13 ZK484.6 C41G7.15 slc-9B.1 sup-10 ztf-29 T11F9.14 F52G3.1 C15F1.1 W06A11.1 acox-1.1 fbxa-7 usp-46 C25F9.13 F32E10.5 cepr-104.3
T08G5.8 pes-4 EGAP1.1 K09F6.6 C10A4.6 unc-1 lon-8 srlf-9 F11C1.9 Y39C12A.9 C15H9.11 str-166 F53A9.1 T04C10.3 D2024.4 Y73F8A.32 chup-1 lin-23 tph-1 srz-23 M04C9.4 frm-10 hsp-90 srd-4 etc-1
ZC412.5 clc-9 iscu-1 C05C12.1 sre-26 sdz-24 mlt-10 Y44A6C.2 W01A11.1 dsc-1 sri-34 Y42H9AR.2 C31H2.3 rpoa-12 mlt-2 spp-19 smn-1 Y111B2A.12 C55A1.4 C01G10.4 nrx-1 pap-1 grl-4 snb-1 str-48
cest-32 ets-10 srh-46 syd-9 mrps-22 ZC190.2 srh-141 nas-31 F30F8.1 C15A11.4 gex-3 twk-25 nubp-1 F43E2.6 F55F8.3 ugt-61 pbrm-1 aph-2 math-16 D1053.4 irld-15 gst-7 chn-1 gakh-1 srj-33
fbxa-79 F01D5.3 F44E2.3 ZK1321.1 nsph-4.2 C18H7.11 fkh-6 oac-38 F33D11.7 gtnt-47 rund-1 F59A6.3 cdt-2 R74.2 pup-3 M151.2 nspf-2 F56D2.2 ddp-1 srx-111 srt-7 src-1 ZK218.4 szy-4 F37A4.1
H13N06.7 nspd-1 tass-1 R04B5.7 F16G10.2 C50C3.19 sea-2 T26F2.1 F56F4.8 gtnt-23 clec-228 nhr-94 F22E5.1 B0348.2 gcy-20 flp-22 str-190 ins-29 ZK512.10 T12G3.6 mct-4 his-67 nssp-1 F07B7.2 T11B7.1
ZK380.5 Y59A8B.26 sel-12 arcp-1 Y48G8AL.15 test-1 athp-1 npr-16 W09D10.5 unc-4 ifet-1 Y57A10A.31 T23E7.6 F21H7.2 bus-22 F59E12.3 wrt-4 clec-135 W08G11.5 sid-1 ttr-9 fbxb-52 ZC250.4 rabx-5 srsx-18
gtnt-48 C41C4.9 F41E6.1 btb-4 T09A5.14 bra-1 nhr-107 Y46E12A.3 C23H5.8 T08G5.3 pxl-1 T22E5.7 ZK1225.4 gst-26 dmd-9 F42A6.6 Y17D7B.4 cutl-16 T04F8.2 eef-2 W02H5.2 F49A5.10 C29G2.3 C24D10.4 Y97E10AL.1
npp-8 srh-129 T08E11.1 sul-1 Y46G5A.8 npp-12 C34E10.9 K10G4.5 lgc-34 srj-57 msp-79 exc-13 latd-1 C25F6.8 F35G12.7 C02F12.5 K02C4.2 Y38F1A.1 ran-1 B0563.10 swt-1 C15F1.5 K07E8.7 str-45 cnnm-1
C50H2.4 idpp-2 ctl-2 Y105E8A.32 clec-5 C29G2.1 clec-97 cest-13 C34F6.10 hmgs-1 Y53C12B.7 str-164 col-71 R07B7.8 hgo-1 snpc-3.4 E04F6.10 wdr-83 str-222 F40E3.5 T10H9.1 D2045.9 dnj-3 B0261.6 F43C11.1
frk-1 tsen-34 snr-6 fbxa-182 gst-27 srr-10 Y5H2A.4 Y60A9A.1 aagr-1 F55A11.4 C27D8.2 ZK1058.3 srd-34 capg-1 nep-12 ZC513.2 tag-243 scrm-4 fip-7 slrp-1 chl-1 R08F11.4 arrd-3 dnj-25 C47E12.9
gex-2 F49E2.2 ZC317.7 atat-2 tir-1 capg-2 dcaf-13 zipt-7.1 ngn-1 ttr-18 semo-1 pqn-73 fbxc-25 M01B2.13 kreg-1 ZC196.8 K07E1.1 F07C3.9 clec-126 gst-33 srh-186 cest-3 C14C11.1 C05D12.5 pals-22
tdo-2 nhr-138 R02D5.4 epg-8 F35C11.5 T06D8.2 srg-14 C35A5.11 bub-3 K12H4.3 R11G10.4 npr-36 pqn-79 tnt-3 Y45G5AM.4 Y43F8C.7 srh-283 asah-2 C10A4.7 clec-188 anp-1 C24H10.3 C16C8.16 C31H5.4 msrp-1
Y57G11C.5 rrp-1 nssp-46 K09C4.5 Y38C1AB.1 Y71A12B.11 T26E4.10 srd-58 skr-19 mlt-11 C36C9.6 xbp-1 srsx-31 bli-4 ins-19 wrn-1 W01H2.2 ddo-1 str-173 drh-1 gtnt-5 tag-234 lab-1 tba-4 Y57G11C.7
M18.3 T26A5.2 srg-50 swd-2.1 F48F7.6 str-5 Y17D7C.1 Y46G5A.38 srh-78 Y6B3B.9 gex-5 Y45F10D.7 gst-34 W05E10.2 acs-10 C30F12.4 nnt-1 aex-1 dbd-10 W09B7.3 srz-32 F35G12.12 F34D10.3 clec-2 M04F3.5
srsx-11 Y55F3C.13 vha-9 ugt-21 F56A6.5 T06D4.2 K08C7.7 C55C3.7 Y106G6H.16 ZC239.17 fbxa-170 F54E4.4 B0205.9 Y47D3A.5 ZK1098.11 puf-8 srw-65 sra-21 cyp-25A4 srdf-2.2 his-30 gcy-28 Y16B4A.2 D1022.5 ttr-59
F13B12.4 prp-4 dbd-18 pabp-2 Y111B2A.9 nac-3 ZK250.2 R11G10.3 F54D11.4 gsto-2 cest-1.2 hizr-1 idpp-11 slc-5A12 fbxa-127 fbxc-22 ncx-9 ceh-81 rpc-2 nphp-4 glb-31 T19C4.5 T06H11.5 math-13 T20D4.16
math-43 Y82E9BL.3 dod-19 grl-30 cht-3 npr-40 T10C6.15 mafr-1 ilcr-2 C40H1.2 fbxa-147 AH6.17 zen-4 srt-47 F54F11.1 mdt-27 gtnt-11 nola-3 algn-13 B0244.9 Y55D5A.3 trpp-8 bli-5 T05A8.8 C09F9.1
sptl-2 twk-6 duo-1 W01F3.2 F33H2.3 cyp-25A1 aman-2 ani-2 ntl-3 F43B10.1 F36F2.8 srx-110 vha-17 F38B7.10 arf-5 thum-1 ptr-23 spp-3 abhd-11.2 C25F9.2 hlh-14 nhr-267 F13H6.4 21ur-15455 ngat-1
F33D4.6 Y11D7A.8 C10F3.7 ckb-4 fbxb-22 C07B5.6 C49G7.10 mig-39 C29F7.2 chil-12 csn-5 egl-20 glo-2 T11G6.2 F13E6.1 flp-7 wrt-6 gna-2 npp-2 mrpl-54 F56A8.9 C45B11.5 ZK822.9 F59A7.12 msp-81
T15B7.10 asb-2 csr-1 nhr-132 clik-2 irld-51 C06E2.9 txt-10 srsx-36 spig-7 ceh-37 ceh-43 fip-5 T03F6.3 ZC477.2 ciao-2B mett-10 acdh-6 K02D10.4 T10B11.6 rpt-3 F21H7.12 pqn-20 clec-21 frpr-3
D1081.6 nmr-1 mrps-28 erm-1 atm-1 F13B6.2 blmp-1 srh-245 dbd-13 Y23H5B.2 Y37F4.4 nstp-8 R11H6.2 C17G10.3 nhr-235 srxa-4 srx-113 aqp-4 cya-1 fbxa-100 phka-1 art-1 srx-21 phf-32 lury-1
fbxa-9 rfgp-2 W02H3.3 Y73F8A.26 cpr-8 C09G5.7 molo-1 F28C6.5 C06E2.2 repo-1 clc-11 C34E7.3 sgo-1 F53G2.8 Y25C1A.8 ZC477.3 tsp-1 F54D12.8 C15H11.13 C55B7.11 F41H8.2 T23E1.1 glf-1 AH10.4 scd-1
glr-8 C04B4.5 W02D9.6 itr-1 pen-2 nspg-7.1 R119.1 Y59H11AR.3 str-264 C15C6.2 F01D4.5 F32D8.5 B0361.11 M163.1 nop-1 srbc-17 VB0393L.2 C53B7.2 srd-46 ZK675.4 C53D6.10 mgrn-1 clec-90 rplp-2.2 pals-28
memo-1 C41G6.12 lhgd-1 ctf-8 gly-9 ubql-1 Y43F8B.10 F49F1.5 R09E10.1 snt-5 W05H9.3 fbxb-69 acl-3 C43F9.11 rpl-23A.2 frm-7 fbxb-45 W05G11.2 gmn-1 srj-14 ZC477.4 decr-1.2 hpo-25 B0507.15 K02C4.5
ags-3 pxd-1 srx-56 T23B3.5 dnj-19 nspd-4 mfsc-1 sig-7 F16F9.4 agt-1 C35E7.2 serr-1 clec-195 selt-1.2 set-14 col-171 mans-1 clec-193 Y51H7C.12 bath-27 Y75B8A.32 H12I13.2 set-18 T28B8.4 Y50D4B.7
C01A2.1 his-39 fbxa-190 srbc-1 emre-1 pas-3 T01B7.5 C16C8.5 str-149 Y39G10AR.15 R155.4 cas-1 ssp-32 lec-12 ttr-34 ZK622.1 fbxc-52 C18F10.9 gly-18 C06E4.4 C39B5.2 ptps-1 bath-45 C29F7.1 str-88
W09C2.9 srj-26 F13A2.10 K07C5.2 irg-8 21ur-13277 Y43F8B.19 W05H12.1 F52C9.3 dvc-1 acbp-8 F07B10.7 Y26E6A.2 F13E9.19 F16G10.7 ZK185.5 W02F12.8 gpc-2 F19G12.4 unc-7 sulp-8 C08F8.6 Y51H4A.936 C07H6.2 sek-3
T01G6.10 C17H12.6 K04G11.3 rme-2 R07B1.6 math-50 C24H11.1 srh-95 bcl-7 C26B2.5 attf-3 sre-52 C50C3.1 K10C9.4 pmt-1 srw-115 F39F10.2 B0281.3 rpt-5 cnc-4 kin-32 srh-52 Y19D10B.6 F53G2.3 col-75
F17B5.4 lst-6 Y73C8B.2 nhr-214 F10A3.17 F49H12.3 pigv-1 R05A10.4 F26D11.2 pugs-10 C55A1.1 F43C11.2 Y37E11AM.3 coa-3 Y22D7AL.13 T22C1.5 F53C11.1 F22G12.4 mob-4 jnk-1 C02F12.8 srz-54 T02H6.9 F53A2.3 fmi-1
K02E11.11 comt-2 F58F9.10 C32H11.3 K06B4.4 vha-5 praf-3 lgc-54 K10C2.7 grl-21 iffb-1 mfsd-8.5 Y39A1A.27 Y2H9A.6 ZC416.2 Y17G9B.11 C29F3.7 srb-17 fbxc-24 F44A6.5 gpa-17 clec-157 Y39E4A.1 Y105E8A.13 C23G10.2
ZK112.3 K06A1.2 wshc-2 syd-2 his-58 pho-9 fbxb-84 ugt-33 W02D7.11 ztf-6 ssu-1 vps-15 sep-1 F40G12.4 ints-9 let-49 sdz-13 nst-1 irld-30 F42D1.4 sup-36 ZK945.7 rbmx-2 paa-1 C17H11.1
C03A7.13 nssp-57 C13A2.4 K03A11.5 acp-3 ZK1055.4 mdt-19 npr-17 F48B9.8 smg-3 W02H5.12 srx-17 ceh-10 col-169 T22B7.4 W07A12.4 ttr-16 imb-2 E02C12.9 T23F2.5 col-56 bath-40 C25H3.15 str-71 F35H12.5
R52.6 Y19D10A.6 C17E4.1 aat-7 nse-1 D2096.13 ntr-2 W04G5.7 far-6 sir-2.4 ZC404.2 F56A4.2 srf-3 nmat-2 K08E7.6 T02G6.7 T23F2.3 nhr-20 Y69H2.1 sdf-9 F59C12.4 nhr-8 mrps-10 lin-5 cnc-7
F22B5.4 Y39A1A.17 C42D4.13 C42C1.12 trf-1 herc-1 klp-7 wee-1.3 Y64G10A.1 kqt-2 best-17 srd-18 W03F9.1 DH11.5 H25K10.4 par-4 nspb-2 klp-19 Y40A1A.2 W09G12.9 cisd-3.2 Y116A8C.27 F42C5.4 C40H1.8 21ur-15312
mfsd-6 C06A5.10 Y69E1A.8 Y69H2.17 dmsr-9 fzo-1 F02E9.10 F28H6.8 C33G3.6 K05C4.7 Y53H1B.4 Y105C5A.24 sdz-19 gtnt-52 ZC116.1 K01B6.4 K06B4.3 maoc-1 cpi-1 F25H9.7 irg-5 tbx-34 pgp-12 unc-5 F13B12.7
C36H8.1 Y62H9A.2 dlat-2 C10G11.10 F08F3.4 sao-1 srh-194 lmd-3 T24D1.2 fbxa-16 nspa-5 tsp-5 W01A8.8 ani-3 R02F11.3 emr-1 bath-43 F54F7.3 F19H6.5 lys-4 ZC334.13 F11D5.6 ntl-9 srt-37 srx-119
fip-2 zmp-2 T14G8.2 phb-1 ttr-11 srb-11 F53F4.7 T11F9.1 npr-7 T04A11.5 K03B8.4 tgs-1 F13E9.5 ubc-25 F07E5.9 ceh-57 cey-1 srbc-3 R04A9.9 F38E11.6 spp-23 pes-5 ctl-1 slmp-1 T09B4.7
srbc-40 K10D6.3 F23A7.1 Y39E4B.13 txt-12 algn-2 F45F2.11 K06B9.4 mtm-9 fbxb-97 evl-20 srg-64 hex-5 srw-91 R13H4.7 skpo-3 F36H9.7 nspg-5 ule-4 fln-1 K03D7.9 C36C5.14 glo-3 ZK896.4 fbxa-153
ZK892.4 srv-32 T07F8.4 cyp-32B1 str-69 apr-1 fbxb-29 scl-8 swip-10 gtnt-21 str-238 F29D10.2 C04E7.3 2L52.1 srbc-24 ZK622.5 T08B2.15 Y62E10A.13 gcy-18 lst-1 tsp-21 srh-234 fbxa-128 C35D10.1 cysl-2
Y43F8B.13 F58E6.11 T27A3.5 C12D8.13 sahd-1 Y79H2A.4 irld-47 T28H11.8 fan-1 pas-4 C08E8.3 ift-74 mec-18 mrg-1 mask-1 ZC21.6 abf-6 nhr-52 fbxa-213 C15C8.7 kin-5 mogs-1 C47C12.2 F25E5.2 W10D9.2
xtr-2 sym-3 hmt-1 Y57G11C.20 egl-43 C35A5.6 fkb-5 cyc-2.1 sdz-35 F20D12.7 Y1A5A.1 natc-3 Y60A9.1 F49F1.7 Y54E5B.2 swp-1 xpo-2 T13G4.5 dhs-8 K11H12.9 ctsa-4.1 Y59C2A.1 nhr-187 C54D10.10 lgc-23
D1046.16 zip-5 mttu-1 prdm-14 snrp-40.1 mfsd-8.2 C34F6.7 vps-34 rgl-1 atg-4.2 ins-10 T19B10.5 T27A1.3 Y82E9BR.6 K04H4.5 try-11 T23F6.3 C07A9.13 tat-6 F31D4.2 snr-5 rps-27 rga-1 F55E10.4 F58H1.8
mgl-2 T19D2.3 fbxa-97 pqn-72 col-63 F32D8.11 prk-1 srh-281 mmad-1 npp-22 R119.5 cyp-34A9 T05C12.15 M176.4 Y38H6A.5 rab-19 C18A11.3 timm-17B.1 dnc-4 M04C9.1 fog-2 ccep-290 hlh-28 ruvb-2 F41G3.2
fbxb-46 eif-6 C24D10.6 R12C12.6 Y108F1.1 srz-94 ZK1010.6 chd-1 C32D5.4 T25E12.6 Y50D7A.11 K03C7.3 ifg-1 F52C12.6 sra-10 ubxn-5 der-2 msi-1 rol-1 21ur-14437 nhr-53 dhs-21 D1007.4 C35E7.6 rnf-1
ztf-8 ham-2 F14B8.6 Y9C9A.8 M04F3.2 frh-1 C36B7.4 C16A11.2 D2030.3 thoc-2 sru-3 col-157 elo-3 nmad-1 ubc-23 K04H8.3 pho-4 dnc-1 K04G7.1 xxxp-1 Y40B1B.7 daf-14 mdt-11 srw-76 C05E11.3
C09B8.4 C54F6.18 F35H12.1 srw-90 Y41G9A.10 crml-1 fbxc-42 F58F9.4 ZK1290.13 21ur-15540 hsd-3 mdt-8 C40A11.7 prk-2 cox-18 T13C2.2 mrpl-49 ZK218.3 nhr-208 sec-20 F49C12.6 F36A4.4 rcs-1 T06G6.8 str-99
acox-1.5 F14D7.18 C15B12.8 K04H8.2 pqn-84 srh-35 clk-1 skr-9 Y66A7A.9 nlp-66 Y39A3A.4 W03D8.1 K09A9.8 F09F9.3 tat-1 acp-7 C14A11.5 M162.5 rom-4 lgc-5 wht-6 aqp-10 fbxb-1 vav-1 K02E11.4
C50F4.16 spp-14 hzl-1 tac-1 best-19 eif-3.F F55H12.3 F41B5.1 C45B11.6 K09H9.9 Y71H2AM.3 Y59C2A.3 F08F8.7 F13H10.3 Y48G1A.2 fbxb-71 glb-11 W06B4.2 F36D3.4 sri-4 T21H3.5 F49B2.7 ttx-3 oac-44 str-78
clp-6 fbxc-37 ZK512.11 B0284.3 M01E5.2 nspg-1 jtr-1 mrp-5 nssp-66 C06A5.3 tat-3 pafo-1 sem-4 cdc-73 bath-23 rsp-6 Y71G10AR.1 lyst-1 abcf-3 C07G1.7 zig-10 W10G6.1 fbxc-2 F09F7.5 srz-85
tpp-2 srx-105 col-125 dhs-27 clec-34 R07E5.17 T20G5.9 nabp-1 F17A9.4 F25D1.3 T24H10.4 mex-1 lgc-15 sra-2 clec-104 nadk-2 skr-8 F18G5.5 C23H3.2 F44D12.8 ZK1307.1 ceh-87 rap-3 F36D3.14 srlf-37
nsph-4.1 dars-2 Y1B5A.1 F54D5.23 F10E7.11 C28H8.8 sra-1 rmd-1 nceh-1 ceh-9 nhr-233 srbc-20 lit-1 ZK262.19 srlf-13 C35D10.5 T06D4.6 vms-1 slc-25A46 col-84 sym-2 K12C11.1 rnp-7 irld-35 irld-20
T24H7.2 Y55F3AM.21 Y75B12B.13 vha-19 C13A2.3 C30A5.4 Y65A5A.1 ykt-6 lips-2 bath-10 T23F4.5 ent-6 K10C2.8 zip-2 K08D8.1 F31A3.5 acbp-7 ifp-1 Y43F8C.23 agr-1 pnc-2 bgnt-1.4 Y57G11B.3 C44C10.15 C47F8.6
rrsr-1 F43G9.13 M70.5 tebp-1 Y75B8A.19 srx-82 C06A1.6 F36H9.1 str-30 fbxb-17 cars-1 sri-39 F02H6.6 znf-622 Y48G1BL.5 blos-9 aos-1 laat-1 C07D10.5 Y52B11A.20 C14E2.11 AC8.11 Y42A5A.3 sqt-1 egl-46
fbxb-81 C43F9.5 oac-55 F38C2.1 apc-10 Y94H6A.5 str-250 T11B7.2 Y62H9A.10 spe-4 W02D7.9 Y45G12C.6 M28.8 acl-11 F56B3.4 W04E12.3 dad-1 mpc-1 tag-322 unc-45 R08F11.7 C06E2.1 str-150 hse-5 srh-136
plg-1 C30A5.16 mrpl-36 daf-8 M01G5.1 glb-9 F25E2.2 srh-243 F56C3.8 scyl-1 srd-17 tsp-11 Y43D4A.5 Y50D4C.2 E01G4.3 pab-2 str-94 sfrp-1 fbxa-86 sld-5 clec-229 npp-16 igcm-1 spe-27 H10E21.4
cest-25 C50B8.5 F48F7.3 T04G9.6 nssp-35 F39E9.6 srsx-16 R02F11.2 F10E9.7 W06A7.4 F07C4.11 pana-1 clec-39 T03G11.9 ckc-1 Y18H1A.4 fbxc-51 srz-5 mgl-3 T25D10.1 srw-1 shpk-1 C18A3.11 sir-2.1 T28A8.4
M116.5 ztf-30 egal-1 lag-1 F07E5.7 Y105C5A.508 mut-7 T01H3.3 ptr-6 uba-5 srx-120 ZK1010.8 ZK287.9 C56E6.9 F56G4.6 dhhc-12 sams-4 Y37A1A.2 C50E3.7 enu-3.2 gon-2 hrg-13 tag-314 szy-5 nhr-290
K09H11.5 tag-329 R05G6.12 F15H10.9 Y110A2AL.10 let-754 rpl-37A bckd-1B srxa-16 C24B5.4 C29F5.5 pqn-16 cdh-12 C24H12.4 dmsr-3 gnrr-3 puf-4 dkc-1 ptr-10 sysm-1 clec-197 C35B1.2 spcs-1 ttr-1 mrp-8
srab-7 fbxa-199 W04A4.3 K07A1.4 dli-1 pbs-1 K06H6.6 Y51H4A.938 ubc-1 sdz-36 cacn-1 srz-90 srz-4 srlf-19 C06C3.10 F10E9.4 mff-1 F46C8.1 ZC196.2 bcl-11 Y22D7AL.10 nhr-249 ZK1055.2 gldi-3 zhp-3
str-257 Y6D1A.2 B0222.5 F29B9.7 bus-1 ZK669.5 scrm-7 dnj-18 ttr-31 ant-1.4 Y73F8A.12 F17A2.4 Y46B2A.3 nhr-196 B0207.10 srsx-26 W01C8.5 gpx-7 T19C4.1 fmo-4 cyp-31A2 ethe-1 F31D5.7 F12F6.8 Y9C9A.5
F59D12.2 Y12A6A.1 srh-77 gpr-2 nasp-2 npr-45 F21G4.3 T09B9.1 irg-6 dsb-1 math-20 F46B3.1 R05D3.6 B0250.5 arp-6 F35E8.9 grl-5 twk-48 cdr-4 Y62F5A.10 col-147 set-2 nuo-5 T01C4.8 ssq-1
sru-6 srlf-26 klf-1 tag-77 mps-4 ceh-24 T27F6.8 rpl-22 F46G10.1 JC8.4 T20B12.4 C42C1.8 Y41D4A.7 sop-2 ptc-2 spp-4 prx-12 dpy-17 C27B7.9 K08D8.9 F26A1.8 gpa-10 prpf-4 rbpl-1 srbc-36
fbxa-209 ndua-7 F19C6.3 fbxb-99 Y59E1B.2 Y43F8B.22 cox-4 dhfr-1 F36G9.3 K02B2.6 W03G11.3 M151.9 vps-60 Y39G8B.10 F52D1.2 B0507.1 C55B6.4 Y113G7B.28 irld-62 F44F4.10 Y53G8AM.6 cest-4 clec-66 Y116A8C.24 prp-40
srxa-14 ncx-2 K05C4.5 F56D6.12 srbc-6 pbo-5 haf-6 srw-82 Y26D4A.21 Y43F8C.9 D2024.5 F26D2.3 irld-2 hmg-1.2 mip-2 ZK177.9 F52B11.5 Y46G5A.18 C05A9.2 ptr-16 hal-2 itm-2 Y49E10.30 srh-83 B0336.12
zfr-1 srh-79 F34H10.4 col-129 nas-38 iglr-3 smz-1 srh-73 srlf-24 aha-1 K09A9.6 ZC443.7 clec-230 R13H4.5 nsy-7 ssp-31 Y59A8B.19 nlp-49 ZK593.9 T26E4.7 C14A4.6 bath-37 K10C9.1 F16G10.10 C06G3.4
nssp-91 cyp-33C7 vit-5 rfk-1 Y67A10A.15 M02D8.3 C06E4.6 srw-84 pept-3 mrps-23 csp-2 DH11.2 C08F8.3 F19H6.6 nrde-2 D1081.3 C18H2.4 nssp-77 T28F4.4 W05H9.2 C30H6.5 mut-16 F36G3.1 abu-14 etfr-1
nyn-3 srxa-5 F10E9.5 cpd-2 C08E8.2 warf-1 aars-1 alh-3 Y24D9A.6 Y32B12A.4 ZC395.4 ent-1 oac-52 M110.9 F46C5.4 H16D19.3 sru-21 ubh-4 prx-3 shc-2 F09C11.1 F32D1.7 Y11D7A.10 cup-14 C36E8.4
clec-12 B0228.1 sav-1 sri-40 T26A8.3 fbxa-1 pbo-1 npp-5 Y57A10B.2 sea-1 ferl-1 guk-1 K07C5.13 tab-1 clh-3 C26C6.8 T05F1.8 rfip-1 par-3 rpl-12 rfc-2 nhr-247 mma-1 ZK546.2 vacl-14
vbh-1 F40H6.5 sri-13 str-102 VC27A7L.1 fbxb-62 clc-26 syf-1 C18D4.4 zeel-1 K07A1.5 Y48A6B.3 nhr-162 VC5.1 F47D12.3 ZK938.10 Y40A1A.1 btb-18 rpl-37.2 comt-4 H04M03.3 T26C11.4 ncx-3 B0272.4 Y71G12B.25
ire-1 pitr-2 abu-12 dhhc-3 immt-1 sap-140 F35F10.10 Y22D7AL.1 Y66D12A.30 F52B11.2 mom-4 clh-4 ugt-31 Y51F10.4 rig-6 glit-1 sulp-5 ifd-1 K05C4.8 C06A1.3 C55C3.6 srh-271 spr-5 elpc-2 C03G6.6
avr-15 nssp-84 ins-35 F52F12.8 F31F7.2 ptpn-22 sacm-1L hum-8 F23B12.4 F44F1.4 irld-34 ZK1010.2 txt-2 srh-178 osta-3 srd-30 F54E7.6 mop-25.1 C03B1.9 C01H6.4 rab-10 R09E12.9 slc-25A42 tomm-20 C51E3.9
